Organism: Candidozyma auris
Source: Gene Ontology annotations
Aspect: biological process
Evidence codes: IEA electronic annotation

Genes annotated directly (1):
- CJI97_001137: acts upstream of or within, IEA

GO term: S-adenosylmethionine biosynthetic process
The chemical reactions and pathways resulting in the formation of S-adenosylmethionine, S-(5'-adenosyl)-L-methionine, an important intermediate in one-carbon metabolism.
Identifier: GO:0006556
Synonyms: S-adenosyl methionine biosynthesis; S-adenosyl methionine biosynthetic process; S-adenosylmethionine anabolism; S-adenosylmethionine biosynthesis; S-adenosylmethionine formation; S-adenosylmethionine synthesis
Parent terms: is a sulfur compound biosynthetic process; is a S-adenosylmethionine metabolic process
